# Car2

Organism: Mus musculus
Source: miEAA, miRTarBase mature

microRNAs (2):
mmu-let-7b-5p, mmu-miR-181a-5p
